PMC2785767-1741-7007-7-79-S2.DOC-5-Day 56 IN Vs OUT 4 TCF23
Homo sapiens, Enrichr library Rummagene transcription factors

Study: PMC2785767
Set type: gene sets mined from supplementary tables of open-access papers
Resource: https://rummagene.com/

Genes (61):
CCL8, HERC6, PCDH15, SYTL4, COL18A1, UGGT2, COBLL1, EHF, AIFM2, LGALS9, LYZ, GALE, PRKAR2A, LRP1, ECI2, ADAMTS12, TRIM21, HYAL1, SELL, AGPAT2, KDELR3, MMP1, RIGI, LGALS9C, BPI,
PLIN2, GNB5, C5, RNF121, PMP22, DHRS4L2, ZDHHC9, ZBP1, IFIT2, ADCK5, LGALS9B, FCER1A, DHRS4L1, DHRS4, CPT1A, RAB3C, MAPRE2, OAS1, ACADVL, IFRD1, SLC25A20, PREB, CYP2C18, DMBT1, ST8SIA4,
TFRC, RSBN1L, SLC23A1, STAU2, SEMA6A, CLEC3B, VRK3, PNPT1, AGT, AQP1, RNF123
